Organism: Bos taurus
Source: Gene Ontology annotations
Aspect: biological process
Evidence codes: IEA electronic annotation

Genes annotated directly (2):
- PTDSS1: involved in, IEA
- PTDSS2: involved in, IEA

GO term: phosphatidylserine biosynthetic process
The chemical reactions and pathways resulting in the formation of phosphatidylserines, any of a class of glycerophospholipids in which the phosphatidyl group is esterified to the hydroxyl group of L-serine.
Identifier: GO:0006659
Synonyms: phosphatidylserine anabolism; phosphatidylserine biosynthesis; phosphatidylserine formation; phosphatidylserine synthesis
Parent terms: is a phosphatidylserine metabolic process; is a modified amino acid biosynthetic process; is a glycerophospholipid biosynthetic process
